Kinase: PTK2B (protein tyrosine kinase 2 beta)
Species: Homo sapiens
Database: KEA3, STRING library
Content: functional partners from STRING

Associated proteins (1226):
PDLIM5, HMOX1, PGS1, BDNF, ABCA7, SLC2A1, PRNP, PTK6, EPB41L3, A1BG-AS1, TAGAP, CDH17, DLG2, PTPRR, SEMA6D, NRP1, RPS6KA1, NOS1, GSK3A, RND2, SOS2, CD2AP, PSEN1, MMP14, PKDCC,
MPO, LPAR1, IL2RG, PVALB, MYH7B, PDCD10, IGDCC4, ACTR3, GPR4, GRM1, ZGLP1, BMP2, REN, FGF23, GP6, IRAK4, LRPAP1, ATM, PIP5K1C, LIMK1, LCP2, DLGAP2, WIPF1, FKBP5, MMP2,
TSPEAR, STAT6, ITGB2, MAP2K7, CACNG8, MPEG1, FRS2, MARCHF7, CAMK2B, STMN4, CTSH, RIN3, TNFSF13, P2RY1, PHYHIP, TP53, EPHA7, BRAF, PBK, FRMD4A, PITPNM3, ITGAL, PLD3, SEMA3E, L1CAM,
EPB41L4B, JUN, GRIN1, SELE, SNAI2, NRG1, DNTT, IRAG2, NEDD4L, LPAR2, RNASEL, CXCL2, WNT3A, DERL1, GBA1, TRAF4, TRPC3, TCIRG1, GABPA, LCK, ACP5, FERMT3, CCND1, NOS3, GRIN2A,
PDLIM3, TRAF3IP3, SLK, CCK, GPX1, PTPRE, PLXNA3, CXCL12, RHOG, TTR, METTL13, GLIS2, FES, GRIA2, RACK1, EDN1, IRS1, PORCN, DOK2, GRIN3B, CD38, IL7R, IL6, CDC6, NCOR1,
MTOR, WDR64, ORAI1, ERBB3, CFTR, TGFB1I1, RASAL3, FOS, CD22, ICAM1, ILK, GPA33, POTEI, SLC9A3, TRPS1, NOX4, ARHGAP15, P4HB, SRF, CAPN2, ERMN, SLC1A1, RASSF5, LIMCH1, MAP3K5,
SH3PXD2A, ARC, CCL4, SKAP2, TFRC, TREML2, HEXIM1, P2RX7, CNIH3, OCLN, MYO1G, SUCO, PTPN6, CD69, ROCK2, SEC23IP, FARP2, ANXA5, AIF1, MX1, FYN, EPB41L1, BTK, KIFAP3, AR,
RTKN, SPTBN2, PLAG1, PIK3CA, DAXX, FHL2, STRADA, ATRAID, LY9, ARHGAP32, ANXA2, GAB1, ANLN, SEMA3G, NEDD4, PTPN5, ITGB8, NCF4, NTRK1, STAT5A, OPHN1, SOD2, LAT, AKT1, RIPK2,
DLGAP3, EHBP1, NEK2, MAPK14, PLEKHH1, KIF3A, ITGB6, TLR1, MYH2, GP1BB, PIK3CD, SEMA4G, PDGFB, DOCK8, TPR, PDE4D, MAP2, SEMA4A, UTRN, ARHGAP10, SEMA3A, WAS, SEMA3C, DMD, NAIP,
SH3GLB1, WDTC1, SDK2, SH3GL1, PDE4B, TLR9, GIT2, MEF2D, MEF2A, PDE11A, ACVR2B, NR0B2, TUBB4B, SEMA6A, SNX31, TRPM2, INS, TLN1, SEMA3B, TNS1, EPHA6, SORBS3, CASS4, HSPB1, RPS3A,
TONSL, PHKA2, ACVR2A, FER, SPI1, GRIN3A, RHOB, GSN, GRIN2C, ANKHD1, CHD1, SORL1, GNA12, IL4, ITPR1, ARHGEF11, SEMA4D, ARHGEF1, MYO9B, ITPKA, FLT3, ITPKB, CNTN1, CCN2, EFNA1,
CAMLG, NCOA3, SEMA6B, MYO7A, WNT3, PLD6, CAPN6, RIGI, GRIA4, SEMA4C, POTEJ, TBK1, GATA5, PANX1, ACTL6A, MAP2K1, CYCS, RAP1A, BCAR1, IL3, SHANK1, PPP1R12A, EIF2B4, DLGAP1, GRIA3,
ARHGAP30, PRTG, PECAM1, CREBBP, TLR7, IL10RB, EGFR, SNAI1, CHRM5, INSR, CTNNB1, FARP1, DSG2, UNC13D, ACTG2, PIK3R1, RHOH, CRKL, MCAM, B2M, SOCS3, ARHGAP12, SEMA5A, RTCB, SIGLEC1,
PLAT, MYSM1, GAPDH, TOR1A, AXIN1, DNAH1, ARPC2, CYBB, ROCK1, SNX17, IRAK3, SPACDR, ALG2, CCR5, CTTN, CCR7, ARHGAP31, P2RY6, MCF2, WASF2, RAC2, RUNX2, PKM, NMBR, PRKCB,
CASK, IL16, AGO2, RASA1, NCKAP1L, BLK, JAK1, CACNG5, PIGC, CNTN6, CAMK2G, CTNND1, CACNG3, PDE4A, GATA4, SHC3, PRKCE, EZR, WDFY2, HLA-DRB5, VEGFA, MAPK11, TNFSF13B, DOCK2, PI3,
FLNA, FKBP4, IQGAP1, FGFR1, PLCG2, NRG2, SMAP2, STAT1, ZNF384, NPHP4, BMX, PDLIM7, MYO7B, FMNL1, CNTN3, LMNA, TNFAIP3, KITLG, DOK3, LCP1, SMAD4, KLHL27, SNCA, ERBB4, CTDSP1,
IGF1, IGDCC3, FRMD1, MYCL, SELP, SLC2A4, CAT, CD28, NFATC1, BCL2L1, MARCKS, BCL2L2, LRP6, GRIN2D, ETS1, LPXN, HCK, TLNRD1, MMP8, SPP1, C1RL, RAP2A, HNRNPL, PI4KA, GRIN2B,
TRIP6, NUDT9, LAPTM5, FYB1, RASGRP1, DVL1, RHOU, ABHD3, CXCL13, IGF1R, EPB41L4A, EIF4EBP2, NLGN1, MAPK13, TLR4, ITGBL1, STAT2, ARRB1, MRAP, SACM1L, MAPK6, PRKCH, BCAR3, SELPLG, DNM3,
SERPINA5, VWC2L, TYROBP, MICAL1, ARF6, WDFY4, TREM2, IL1B, LRP5, MAPT, SNX27, PDE4C, ACTL6B, ERBB2, ADRA1B, PRKCD, INPP5D, STS, ARPC1A, STAT3, EPB41L5, GNB1, LMO7, NFKB2, LPAR5,
VAV1, TNF, APTX, HSPB3, TLR6, EFNB2, HCLS1, MS4A14, ATP2A2, KCMF1, CACNG7, P2RY13, RAC1, FGFR4, TLR3, RHOD, ACTG1, FGFR2, SMARCD3, PDLIM2, TJP2, ASAP3, LRRC47, TREM1, PDLIM4,
MALL, SYNPO2, SHISA6, AGTR1, SOX2, LDB3, HSF1, PARD6A, GNAQ, PLPP6, PSMC6, ARHGEF7, ABCB5, TNK2, TNFRSF1A, RHOJ, ACTB, FGF2, SYN1, MET, FMN1, CTSK, TFPT, INPPL1, ACE,
MUSK, PRKCG, UBE2S, ACTA2, CLEC7A, P2RX1, C1QTNF3, MAPK8, CREB1, LIMS3, ASAP1, DCC, MAL, EPB41L2, ZAP70, MS4A6E, HRAS, TXK, PI4KB, ICAM2, SLC9A2, PIK3CG, SLC5A3, VCAM1, ACKR3,
NCDN, ANK1, FLT4, TUBB4A, DDX41, CDKN2A, CHD3, PLXNA1, ZNF488, MAPK9, RAB3D, USH2A, GPHA2, EPHA10, MATK, GRIK2, SEMA7A, CFL1, CXCR4, POLD1, ITGB4, RHOQ, CD44, ADAM17, TFAM,
EPHA4, SYNDIG1L, BLNK, GATA3, CA2, NYAP1, ARHGAP35, HOMER1, ARHGAP33, PARD3, ITGA5, NF2, GNAI1, IFNGR1, TRPC5, REL, CD247, TUBB8B, MYL9, SEMA3F, PRRC2C, IFNAR2, CEP290, NEDD9, DICER1,
MKI67, BCL2, CAPN3, ITPKC, RND3, PAK1, SIRPG, EFS, ITGB1, BCL2A1, MT-ND3, POTEF, GNRHR, PTPRB, BIN1, MMP3, USP14, BAK1, NRAS, KIF2C, TNFRSF11B, ADAP1, ADAP2, IL2, NOX1,
RALGDS, CAPN7, APOE, ACTR3C, FNDC4, MAPK1, PXN, TNFRSF25, PLEK, ZYX, LYN, RIPK3, VWF, APP, CD2, NF1, PLA2G1B, ARHGAP1, IL10RA, PSEN2, SHC4, ARF5, PLD1, SMAD3, USH1C,
VTN, SOCS2, SHC1, CNIH2, S100B, MMP10, SLC24A4, YES1, AGT, ITGB7, RHOBTB1, HTR3B, IL2RA, SKAP1, HNF4A, CABLES2, LGALS4, MCL1, LRRK2, LASP1, NPHP1, PPARG, CHRM1, FRK, FLT1,
PRKCA, BAG1, EPHA1, RAPGEF3, EXOC3L2, SOX9, CCDC102A, PTPN2, EGR1, CAV3, CD79B, TNFSF11, TLR2, DUOX2, PIK3R2, PTPRA, THOC1, SHB, CDC42, PITPNM1, PRF1, POMC, PTPN22, IRAK1, DYTN,
CCL2, TBC1D16, CSF1R, JAK3, SYNGAP1, MDM2, EPHB1, CAMKK2, DNAJA4, SH2D3C, ARHGAP5, PDCD6IP, CXCL8, TRPC1, PTPN7, MGAM, EMSY, TM9SF4, ADCY10, LRRFIP2, SUCLG2, MAPK4, ANKRD17, EPHB6, SOD1,
TGFBR1, MYLK, PCDH11X, CCM2, SEMA4B, TMED5, ARF3, ITGA2B, CLPTM1L, HCST, CAPN8, EP300, NLRP3, RHBDF2, SPN, FGF13, GRM5, NCF1, FADD, SLC9C1, GAB2, MT-ND4L, CBL, CLU, PDLIM1,
AGTR2, EPHA3, ELMO1, KCNAB2, CISH, FERMT2, CD34, SORBS2, HGF, ACTC1, ARHGAP26, SLC1A2, STRN, GNRH1, MAP3K4, CRYAB, MAP1B, THRA, DCSTAMP, SSR4, GNA11, NFKB1, NGEF, DDR1, SHISA8,
NEFM, ARHGEF25, CDKN1A, LPP, PARVG, PLEC, CDH5, NRROS, SMARCD1, ALOX5AP, GRB7, TM4SF5, CHD4, CDC42BPB, PLA2G4A, HIF1A, ASAP2, PALS1, TRIM35, HSPA4, TNFRSF12A, CACNG4, HSP90AA1, PATJ, SHISA7,
ITK, GRP, MAP3K10, NPTX2, SYK, CABLES1, ERN2, RHOC, NCK2, EPHA2, TIAM1, PDE5A, CALM1, CSK, STAP1, AHI1, TYR, GRIK4, GRAP2, AGBL3, VAV3, BCKDHA, KNG1, NFATC2, CALCA,
FRMD6, IBSP, F2, CTSS, GFAP, NR3C1, DOCK10, CACNG2, DECR1, CNTN5, LIMS1, PRL, P2RY2, CHRNB1, ACTA1, CD86, SLC9A1, CDH2, HBEGF, RND1, WNT1, LINGO3, PTGS2, TRPM1, CAMK4,
ITPR3, GRK2, FNDC1, KCNH1, FCF1, CALM3, STOM, PTPRC, UBLCP1, HLA-DPB1, RB1CC1, ITGA4, AGRN, RAP2B, C2CD5, TEKT2, EPHA8, SORBS1, VASP, PPP1R9A, LTK, NEFH, PRAME, SELL, HOXB2,
SLC45A2, PLAUR, VAMP4, TBC1D1, DOCK5, PRKCZ, GRID2, SEMA4F, RAF1, RYK, EGF, NOTCH1, GRB2, CDK5RAP2, C1QBP, MCU, SMAD2, ARFGAP1, TJP1, ZCWPW1, CASP3, DUSP1, BUB1, PILRB, NRCAM,
EFNB3, S1PR3, TPK1, PARVA, NME8, RET, MT-ATP8, MS4A6A, EPHB4, IKBKB, NDC80, APBB1IP, PLAGL2, F2R, CD68, MT-ND4, CD300A, CLIP1, CDC42BPA, PSTPIP1, DPYSL2, FCER1G, EPHB3, RDX, NOXA1,
TLN2, HPGDS, GNA13, CDH1, SLC12A2, TRIP10, ERVW-1, RTN4, FRMD5, ITGB3, MAP2K3, KIF11, APPL1, GATA1, PTPA, MAPK15, CAMK2D, PTCRA, RHO, GATA2, SDHC, GIT1, CPT1C, ABL2, PLXNB1,
PLA2G6, CAMK2A, CIT, MEF2C, NCK1, PTPN11, S100A4, CD74, SEMA3D, ITGAM, MSN, SOCS1, EFNA3, CCS, PDE4DIP, WASL, XK, GNGT1, PTK2, SPATA13, CSF2, SH3BP1, TCHP, XRCC3, CDKN1B,
ARHGAP21, CSRP1, ACTR2, ABHD6, ENAH, DUOX1, RAP1GAP, TUBB8, CHUK, ITIH4, PTPN18, AGAP2, F11R, IRF3, PARVB, IKZF1, ITGAV, TJP3, VAV2, PIGN, MBP, SAG, CD47, PACS1, CDC42EP4,
PLXNC1, TRAF6, CLDN11, MYC, CARD11, SDHB, ARF1, ITGB5, CCL19, CASP1, TYK2, CELF1, SH3KBP1, ARHGEF12, ARHGEF2, MAPK3, CASP9, KCNH5, PRKD1, ALB, FN1, FRMD8, PITPNM2, KCNA2, CHL1,
ARHGEF6, ARPC4, EPOR, DRP2, JAK2, ALK, SAMHD1, CNTN2, SIRPA, CSF2RB, TK1, DLG4, STAP2, ADAM10, NEFL, IRF8, PLD2, ZNF675, P2RY14, IL2RB, CCR2, PLXNB2, VCL, RRAS, MAPK10,
HECW1, POTEE, IL10, SOS1, OBI1, STMN3, HLA-DPA1, CSRP2, TLR5, LIMS4, ATF7, REM1, CCL5, MYOC, PTK7, SASH3, EIF4G3, FGFR3, PTPN12, MAPK7, HSPB2, NGF, OMA1, STMN1, HTT,
ACTR3B, KIF3B, C4BPA, CCR1, TNFRSF17, RAPGEF1, TLR10, PPP1R15B, CASP8, FGR, RAC3, MACF1, ABHD12, PLCG1, PDGFRB, MAP4K4, IKBKE, LEP, DLG3, CCL18, SH2D2A, SRC, BMPR1A, DNM1, CTLA4,
PICALM, PTPRO, PTPN1, NCKAP1, CHRNG, NRG3, GRIK5, NCF2, STAT5B, MBD2, ARHGEF26, AXL, TNK1, TNFRSF19, BACE1, ARL8B, EPB41, NEO1, PPP1R1B, EDNRB, RELA, SLC4A1, EPHA5, MMP9, PTEN,
ESR1, ACP1, ABL1, P2RY4, DOCK1, RAPSN, EPHB2, CD19, PTS, MAPK12, CAPN1, PPP1CC, TESK1, MEF2B, VWC2, HMSD, PREX1, CSF1, RNF19A, SEMA6C, PRKCQ, P2RY12, CD33, MC1R, PIK3CB,
UBE2K, SHISA9, GAS2L1, GNA15, HLA-DRB1, RAP1B, EWSR1, RHOV, DBR1, CORO1A, ARHGEF28, LIMS2, CD53, GSK3B, CD99L2, GLUD1, PTPRJ, RHOA, CRK, SHC2, KRIT1, NTRK2, CBLB, STIM1, EHBP1L1,
AKT3, KDR, GATA6, CEBPB, POLR3F, HTR3A, KIT, GRIA1, RBBP8NL, RBPJ, RHOF, GRAP, RHOBTB2, TGFB1, FAM180B, ANKH, NRG4, GAST, ZHX2, MYD88, ACVR1B, IFIH1, CAV1, INVS, TRPM7,
SYNPO2L, MS4A4A, TNFRSF13B, TLR8, IQCB1, CHAT, AKT2, DNM2, SEMA5B, OLFM2, NTRK3, OLFM3, RNF14, KRAS, FPGS, PGAP4, CD40LG, ENTPD5, TRIP4, PIK3C3, PDPK1, FRMD3, SH2B3, TAB2, PLG,
DOK1
